Disease: neuropathy, congenital hypomyelinating, 2
Species: Homo sapiens
Database: GenCC gene-disease validity submissions
Identifier: MONDO:0020765

Genes (1):
- MPZ (myelin protein zero): definitive (autosomal dominant, G2P) PMID:8816708 PMID:12953275
